BL6174 (TDP1)
Homo sapiens, Harmonizome dataset NURSA Protein Complexes

Set type: protein complex
Association: protein-protein complex associations by identification of protein in complex recovered using IP-MS
Measurement: protein complex by immuno-precipitation followed by mass spectrometry

Genes (186):
MYO6, OGDH, VAC14, NHP2, MIDEAS, HNRNPA1, CAPZB, SPAG9, TKT, TCOF1, SNRNP200, PIKFYVE, HSPA8, DDX17, RPL18, HSPA6, RPL17P39, PCBP1, VIM, DLST, MKI67, DDX50, RARS1, H1-1, DDB1,
NUMA1, RIF1, RPS3, CD2AP, DNM2, TDP1, RPL19, RPL8, PRKDC, MAGED2, FLNA, RPLP2, CSTA, RPL29, C4B, POLR1G, RPL23A, HNRNPL, DARS1, MATR3, AIMP2, RFC1, RPL7, H4C16, EEF1A1,
ACTB, EEF1D, HRNR, HSP90AB1, EXOSC9, EXOSC4, DSG1, DKC1, RPL10A, HSPA1L, DLAT, FTH1, PDHB, KGD4, TOP2A, YBX1, SYCP1, SNRPE, RCN1, SNRPD2, RPL6, NINL, RPL36, SNRPA1, VPS35,
EXOSC10, RPS2, NCOR1, HSP90B1, RPL3, POLR1A, HSPD1, RPL30, RPLP1, SPTBN1, MDC1, TCP1, DIDO1, HSPA1B, H1-3, HSP90AA1, TUBB4B, FIG4, DSP, XRCC1, SNRPD3, NUCLEOLIN, PDHA1, ACLY, RAB11FIP5,
ANXA2, CCDC88A, GAR1, KARS1, TNRC18, ALYREF, RAB1B, VPS26A, RPL35, PBRM1, DDX21, TPR, RFC2, HNRNPU, LMAN1, ARID2, TBC1D5, PDHX, HSD17B10, H2BC10, RPL27, TOP1, RPL31, RBBP4, CAPZA1,
LIG3, ELOC, EPRS1, TOP2B, AIMP1, HNRNPC, RPL13, DBT, ASAP2, XRCC6, BANP, NOP56, DHX9, GTF3C1, ACTC1, TUBA1B, H2AC8, HSPA5, TRIM21, RUVBL1, DLD, IARS1, TUBB, SH3KBP1, OGDHL,
RUVBL2, LARS1, RPS6, EXOSC6, QARS, PCMT1, RPL7A, TARDBP, HNRNPM, PFKP, POLR1C, RPLP0, GAPDH, RPL23, RPS8, TUBAL3, PARP1, PNKP, ACTL6A, RPS27A, RPL24, MARS1, NAT10, KAT8, IGFBP3,
GTF2I, RPL11, HSPB1, EBNA1BP2, NPM1, CHD4, TUBA3E, HAGHL, HCFC1, SMARCA4, SRP14
